# urate oxidase activity

Organism: Xenopus laevis
Source: Gene Ontology annotations
Aspect: molecular function
Evidence codes: IEA electronic annotation

Catalysis of the reaction: urate + O2 + H2O = 5-hydroxyisourate + H2O2.

Genes annotated directly (1):
- uox.L (urate oxidase L homeolog): enables, IEA

Identifier: GO:0004846
Parent terms: is a oxidoreductase activity, acting on other nitrogenous compounds as donors, oxygen as acceptor
